microRNA set: Oral Leukoplakia
Species: Homo sapiens
Database: miEAA, HMDD precursor

microRNAs (11):
- hsa-mir-323a
- hsa-mir-499a
- hsa-mir-21
- hsa-mir-345
- hsa-mir-339
- hsa-mir-423
- hsa-mir-491
- hsa-mir-31
- hsa-mir-549a
- hsa-mir-205
- hsa-mir-525
